# response to human chorionic gonadotropin

Organism: Rattus norvegicus
Source: Gene Ontology annotations
Aspect: biological process
Evidence codes: IEP expression pattern

Any process that results in a change in state or activity of a cell or organism (in terms of movement, secretion, enzyme production, gene expression, etc.) as a result of a human chorionic gonadotropin stimulus.

Genes annotated directly (13):
- Cyp51 (cytochrome P450, family 51): involved in, IEP PMID:11133687
- Myc (MYC proto-oncogene, bHLH transcription factor): involved in, IEP PMID:9071960
- Gclm (glutamate cysteine ligase, modifier subunit): involved in, IEP PMID:15811874
- Gjb2 (gap junction protein, beta 2): involved in, IEP PMID:9537254
- Rnf4 (ring finger protein 4): involved in, IEP PMID:14749358
- Foxl2 (forkhead box L2): involved in, IEP PMID:23239112
- Dgat1 (diacylglycerol O-acyltransferase 1): involved in, IEP PMID:17032584
- Nucb2 (nucleobindin 2): involved in, IEP PMID:22334726
- Rad50 (RAD50 double strand break repair protein): involved in, IEP PMID:23239112
- Gclc (glutamate-cysteine ligase, catalytic subunit): involved in, IEP PMID:15811874
- Esr2 (estrogen receptor 2): involved in, IEP PMID:10342845
- Pdgfb (platelet derived growth factor subunit B): involved in, IEP PMID:17108335
- Ccnd2 (cyclin D2): involved in, IEP PMID:9658398

Further genes annotated to more specific terms (2):
- Edn1 (endothelin 1)
- Ednra (endothelin receptor type A)

Identifier: GO:0044752
Synonyms: response to human chorionic gonadotropin stimulus
Parent terms: is a response to gonadotropin
Child terms with annotated genes: cellular response to human chorionic gonadotropin stimulus (2)
